GOBP_SENSORY_PERCEPTION_OF_BITTER_TASTE
Homo sapiens, MSigDB 2026.2.Hs, GO biological process

sensory perception of bitter taste

Exact source: GO:0050913

Members (40):
- AZGP1 (alpha-2-glycoprotein 1, zinc-binding)
- CA6 (carbonic anhydrase 6)
- CALHM1 (calcium homeostasis modulator 1)
- CST1 (cystatin SN)
- CST2 (cystatin SA)
- CST4 (cystatin S)
- GNAT1 (G protein subunit alpha transducin 1)
- GNAT2 (G protein subunit alpha transducin 2)
- LPO (lactoperoxidase)
- PIGR (polymeric immunoglobulin receptor)
- PIP (prolactin induced protein)
- PLCB2 (phospholipase C beta 2)
- RGS21 (regulator of G protein signaling 21)
- RTP1 (receptor transporter protein 1)
- RTP2 (receptor transporter protein 2)
- RTP3 (receptor transporter protein 3)
- RTP4 (receptor transporter protein 4)
- RTP5 (receptor transporter protein 5 (putative))
- TAS2R1 (taste 2 receptor member 1)
- TAS2R10 (taste 2 receptor member 10)
- TAS2R13 (taste 2 receptor member 13)
- TAS2R14 (taste 2 receptor member 14)
- TAS2R16 (taste 2 receptor member 16)
- TAS2R2 (taste 2 receptor member 2 (gene/pseudogene))
- TAS2R20 (taste 2 receptor member 20)
- TAS2R3 (taste 2 receptor member 3)
- TAS2R30 (taste 2 receptor member 30)
- TAS2R31 (taste 2 receptor member 31)
- TAS2R38 (taste 2 receptor member 38)
- TAS2R39 (taste 2 receptor member 39)
- TAS2R4 (taste 2 receptor member 4)
- TAS2R40 (taste 2 receptor member 40)
- TAS2R43 (taste 2 receptor member 43)
- TAS2R46 (taste 2 receptor member 46)
- TAS2R5 (taste 2 receptor member 5)
- TAS2R50 (taste 2 receptor member 50)
- TAS2R60 (taste 2 receptor member 60)
- TAS2R7 (taste 2 receptor member 7)
- TAS2R8 (taste 2 receptor member 8)
- TAS2R9 (taste 2 receptor member 9)
